psoriasis 15
Danio rerio, Alliance of Genome Resources disease annotations

A psoriasis characterized by pustular psoriasis that has material basis in heterozygous mutation in the AP1S3 gene on chromosome 2q36.1.

Identifier: DOID:0111281
Synonyms: AP1S3-RELATED CONDITION; PSORS15
Parent terms: is a psoriasis
Evidence codes: IEA electronic annotation

Associated genes (2):
- ap1s3a (adaptor related protein complex 1 subunit sigma 3a): implicated via orthology, IEA based on AP1S3 (Hsa)
- ap1s3b (adaptor related protein complex 1 subunit sigma 3b): implicated via orthology, IEA based on AP1S3 (Hsa)
